# scro (scarecrow)

Organism: Drosophila melanogaster
Source: ChIP-Atlas target genes
Method: ChIP-seq peaks within 1 kb of the transcription start site, averaged over public experiments; at most 1,000 genes are listed

Genes ranked by mean peak score (1000):
ORY, ave, Rpn6, Nrg, mtSSB, Ube3a, CG7600, Snx27, RhoGAP93B, kibra, Ubi-p63E, hts, CalpA, Capr, CG32939, CG18542, janB, janA, Sry-beta, Sry-alpha, Dpit47, Adf1, Creld, p24-2, Unc-115b,
CG11857, Awh, Vps16A, TrpRS, TAF1C-like, MESK2, tej, CG4502, eca, Gp150, PGAP3, Hsepi, RpL32, CG7943, CG12163, CG4281, CG14054, mRpL42, PIG-N, Pax, CG13085, Alp12, CG6325, CG9175, SCCRO4,
Pex23, FAM21, CG11180, Hacl, Coq7, CG5916, Mic26-27, a10, Fit2, CG8613, mi, RabX1, CG14441, CG14440, MED7, Cap-H2, stl, CycB, CG5510, CG1965, CG1105, XNP, CG5116, CG42488, hdm,
Ykt6, Sec24CD, mth, Ptpmeg, CG31122, CG2224, CDase, His4:CG33909, His4:CG33905, His4:CG33903, His4:CG33901, His4:CG33889, His4:CG33887, His4:CG33885, His4:CG33883, His4:CG31611, His3:CG33866, His3:CG33863, His3:CG33860, His3:CG33857, His3:CG33854, His3:CG33851, His3:CG33848, His3:CG33845, His3:CG33842,
His3:CG33839, His3:CG33836, His3:CG33833, His3:CG33815, His3:CG33812, His3:CG33809, His3:CG33806, His3:CG33803, His3:CG31613, Pep, Bka, wmd, levy, rngo, Cdc50, Pym, aux, CG31516, fwe, CkIIalpha-i1, CG2924, eIF3f1, CG13096, His2B:CG33868, His2A:CG33865,
His2A:CG33862, His2A:CG33850, His2A:CG33847, His2A:CG33844, His2A:CG33841, His2A:CG33838, His2A:CG33835, His2A:CG33832, pds5, Mppe, Oatp30B, Lk, CG34039, Doc3, bun, klar, BORCS6, Kyat, udd, Cul4, CG13692, CG11885, Hsp70Ba, OstDelta, CG14488,
nclb, CG30016, CG30015, pug, CG46459, CG14683, PolA1, CaBP1, chk, SMC1, Hsp68, CG45092, blp, CG5478, nmo, Pop4, Pde11, CG15160, Tpr2, Epg5, gb, CG5815, CG4853, CkIalpha, CG9636,
CG33722, CG18749, His3:CG33830, His3:CG33827, His3:CG33824, His3:CG33821, His3:CG33818, Rs1, CG30373, CG11964, PGAP5, mnb, CG6788, unk, M6, Glg1, Sar1, mrn, gammaCOP, Unc50, CG8043, CG12301, CG11755, Flo2, CG32590,
Grx5, rb, Regnase-1, CHOp24, HDAC6, CG9114, TER94, Ccdc85, Paip2, Ubc7, SMC3, PIG-C, Dpm2, CG12016, RIOK2, GlnRS, Prosalpha7, CG1671, CG14657, Or9a, Neb-cGP, His2B:CG33904, His2B:CG33898, His2B:CG33896, His2B:CG33894,
His2B:CG33892, His2B:CG33890, His2A:CG33808, CG7650, RpS30, mute, PIG-V, spin, Mob2, Mtch, Mkp, CG34140, prg, Agpat2, PRL-1, EndoGI, CG5174, Hsp70Bb, inc, Tnpo-SR, Snapin, HemK2, CG14795, dome, Ubqn,
jagn, fra, CG6761, CG16711, UQCR-14, Cubn2, CG14130, jvl, eff, CG17129, CG5273, PpD3, Pif1B, Pif1A, CG12948, CCT7, osa, Pxt, CG9641, CG3165, Vps36, Sf3a1, Liprin-beta, Irc, Tfb1,
Arc2, sra, bigmax, Zdhhc8, RpS2, Hmu, CG18596, Bin1, BCL7-like, Vps45, Rab30, Caper, CG9393, cyst, Pp2A-29B, CSN8, Vps15, CG8420, CG42271, kmr, Scsalpha1, Rtf1, Sirt7, grsm, Spc25,
tHMG1, CCT1, Ubc6, Hsp70Ab, Hsp70Aa, CG9776, CG14645, eIF4E6, CG3760, CG30427, CG1951, CG12118, smid, SMSr, RpS28a, Mgat2, Axn, TfIIFalpha, CG1024, Cep135, nanos, Rab19, Hsp110, CG11779, PIG-U,
CG13097, fy, emb, corolla, ND-24, Map205, garz, CG8841, IntS8, rump, Wdr62, Pex10, Mapmodulin, CG12099, CG11030, CG46398, Spec2, RpL13A, Dph4, Rrp40, Eno, RNaseX25, Ggt-1, GC1, CrebB,
CG12213, CG12096, Bap60, dUTPase, CG15073, Art8, scny, Ppat-Dpck, Pcif1, Rab10, Dpm3, CG17068, CG10565, Srp14, Nipsnap, EloB, Hira, CG9135, CG30389, rux, Usp5, MCTS1, CG9215, CG8097, BtbVII,
Naa30A, CG11409, su(w[a]), CG5004, Nup358, asp, ND-B14.5A, ref(2)P, alph, CG31041, Tango6, Spn, Nak, NK7.1, hfw, Sirt4, Mur2B, CG8149, CG4119, CG3740, mRF1, CG9426, CG4610, mRpL4, CG4440,
TTLL4B, nsl1, mRpL39, c(3)G, Prosbeta2, Ndfip, Krn, CG7484, Acyp2, l(1)G0020, CG1789, Meltrin, IKKepsilon, CG31678, Syx5, His2B:CG33910, His2B:CG33908, His2B:CG33906, His2B:CG33902, His2B:CG33900, His2B:CG33888, His2B:CG33886, His2B:CG33884, His2B:CG33882, His2B:CG33880,
His2B:CG33878, His2B:CG33876, His2B:CG33874, His2B:CG33872, His2B:CG33870, Bulli, CG5861, CG10147, Spx, Rbcn-3A, IntS4, CG10347, ATP7, CG15390, Atxn7, wfs1, mRpL37, Rbp1, Nup133, Npl4, Alg9, gzl, btn, RpL30, Ptpmeg2,
Efa6, Rubicon, pod1, C3G, Odj, eIF3c, Usp7, Ptp61F, GCS2beta, CG5131, CCHa1-R, 312, tio, shtd, CG6299, CG6294, Scm, Dh44, Usp47, DnaJ-1, snama, Atg14, Yip1d1, CG4622, CG11413,
mys, fs(1)h, mip120, Sumo, ast, SmB, S, KdelR, CG31957, tkv, shi, Svil, Slbp, Rpn2, CG44774, trio, foi, GstO1, CG9205, Spag1, Socs16D, CG1142, CG12679, milt, sob,
CG16952, dpr16, TTLL4A, Pop2, CG6928, Atx2, CG3548, ATPsynF, pon, Alms1a, elB, lost, ND-ASHI, Fum1, CG9853, Sema1a, CG8617, CG5721, CG31974, CG11454, Vps29, Tfb4, bocks, CG9427, CG8319,
CG8312, kay, lmgB, lmgA, Vago, CG2076, CG17834, muskelin, Sf3b1, Nle, CG5555, CG33792, myd, a6, MESR6, vers, ssh, eIF2gamma, Su(var)3-9, Set, RpS10b, Nmnat, hppy, Cul5, Bicra,
Atpalpha, Tmhs, Aprt, polybromo, THADA, Polr2J, Hers, CG15141, ctrip, Chc, CG13766, heph, CG2003, RfC3, lectin-22C, Su(dx), COX7A, Arl2, Tfb5, SelT, Rtnl1, Jupiter, CG31917, sav, lds,
Ublcp1, RhoGAPp190, CG10445, Asator, beta-PheRS, Rga, CG5577, Atu, mxc, Larp7, CSN6, Muc30E, Sbf, RpL34a, PolA2, CG31064, Trmt61, snf, pan, Sec3, Rrp46, Irp-1B, Cdk7, COX7B, Taf10b,
Taf10, Mms19, Kat60, eIF1A, dock, Vps39, CG3862, Ptp52F, Lis-1, Alg3, mre11, CG42788, pad, noc, SF2, brun, CG2614, l(2)k01209, cnk, Usp30, CG16721, Usp1, PAN3, CG32486, CG15362,
CG15356, l(1)G0289, CG7326, Dora, CG32679, mRpL47, bug, Kdm3, Diap2, Dbp45A, CG8176, CG13742, mib1, Hil, CG9945, sel, magu, kis, RanBPM, boca, Zip48C, Vps13, Rpe, Cap-D2, Bub3,
cpb, Trp1, RpS7, CheA56a, CG31493, CG30122, Anp, Nsun5, CG42359, wake, loco, Caf1-55, CG31344, row, Syn2, Stt3B, Rab21, Coa7, CG11839, Sac1, Psf1, CG7341, CG32318, CG32195, sud1,
omd, flfl, Wdr92, Prestin, PIG-S, CG11168, Hmr, CG46309, CG2124, RpS29, kz, fs(1)K10, THG, Rnmt, her, Trpgamma, CG4707, CG42361, CG42360, Atf-2, wapl, qless, mRpL32, Smurf, CG30105,
kug, Wdr33, Vha55, Snx3, CG2182, viaf, p24-1, cass, Lhr, CG30349, CCT8, Bap55, Gga, FucT6, CG4612, Brca2, Aatf, Top1, Ccm3, CG7881, CG6136, CG4554, drn, Tsr1, rut,
Tmem63, Spt3, Sod2, DCAF12, uno, Arp53D, pkaap, crp, Papss, fax, cyp33, Serinc, Nf-YB, CG34194, CG10462, tant, Jon65Ai, CG5674, Uck, CG34290, slo, SERCA, Ppox, Or88a, CG5114,
CG12402, stx, ras, RpS13, Phm, Pask, CG6845, Nph, Nlp, CG10600, robo1, Xrcc2, Sik3, Pgant7, dgrn, Sec20, CG8405, apt, CG7920, Torsin, Dhc64C, Cbp80, Mgat1, CG43308, PhKgamma,
Ehbp1, svp, phtf, fab1, CG33981, STUB1, Plap, CG31922, Su(var)2-HP2, Sec61beta, psidin, PIG-L, HSPC300, CG3163, CG2765, Sec23, Ntan1, MTA1-like, hop, Tim8, Pop1, Ogdh, Mlc-c, Ino80, Aptx,
CG12081, vig, epsilonCOP, KFase, Idh3b, Hsp83, CG14965, Polr1D, brat, CG17343, Nf1, Hsp60A, His1:CG33813, His1:CG31617, CG5757, CG5098, CG3420, eIF2Balpha, Vps13B, CG9515, Actbeta, Dys, P5CDh2, CG34148, CG13917,
myo, ey, cert, Fign, CG8837, Der-2, zf30C, ckn, aPKC, Hip1, SmD3, Oda, Fnta, CG15525, CG11504, EMC3, Dpy-30L1, Vps13D, Ttc19, CG10973, Acn, mRpL17, bdg, Tudor-SN, CG7457,
Dpm1, CG10137, AttD, Tpc1, Taf7, EMC1, gudu, Pif1, CG5149, CG31776, jar, cpo, Hcs, HDAC3, CG45100, lbe, Tom7, G9a, CG8229, CG33199, CG3038, fln, conv, beg, TAF1B,
Sps1, Ptip, Pde8, Nca, Invadolysin, CG7646, CG42747, mIF3, kuk, aurA, Keap1, CG8950, Mov10, CG3281, CG31106, CG15118, CG15111, Saysd1, AIMP3, Cisd2, Brd8, vib, wac, DIP2, ArfGAP1,
nonC, RtcB, su(sable), dlp, RecQ5, Lam, Hel25E, Dredd, CG2247, CG1703, htk, Iswi, CG33672, Mvk, Orc5, CG3732, Arpc1, mv, SCOT, CycT, Cdep, CG8668, CG7483, CG6443, CG12375,
CG11698, CG11694, tai, ssx, qkr58E-3, Pfrx, PolE4, Sgt1, Polr1A, Blos1, Smg5, Mbs, Diap1, Apt1, Ance, lilli, NTPase, CG9003, CG34228, Cog1, CG11342, r2d2, mbt, Rpn10, RhoGAP19D,
Rab35, Jra, Herp, CG1812, CG1636, CG15343, ush, Rad60, EloA, bcn92, Rpt5, RanBP3, Pat1, yellow-f2, ScsbetaA, Desat1, CG7488, CG46427, CG17207, sut1, slv, ncm, eEF2, Rcd2, NiPp1,
CG6805, CG3407, CG2519, Sec61alpha, Daxx, Pi3K68D, norpA, mRpL33, P5CDh1, CG14563, shg, cpa, SdhBL, RpS25, Flacc, CG4820, squ, grp, wgn, eIF3a, Kap3, CG34348, CG1074, Coa8, CG14818
